Organism: Homo sapiens
Source: Enrichr library Azimuth Cell Types 2021
Set type: marker genes of a cell type
Resource: https://azimuth.hubmapconsortium.org/

Genes (10):
APOC1, APOE, CAPG, CHIT1, CSTB, LILRB4, PDXK, PLA2G2D, PLA2G7, SLAMF8

Set: TREM2+ Dendritic CL0000451
